interferon receptor activity
Danio rerio, Gene Ontology annotations

Combining with an interferon and transmitting the signal from one side of the membrane to the other to initiate a change in cell activity.

Identifier: GO:0004904
Synonyms: IFN receptor activity
Parent terms: is a cytokine receptor activity
Aspect: molecular function
Evidence codes: IGI genetic interaction

Genes annotated directly (1):
- crfb2 (cytokine receptor family member b2): enables, IGI with ifnphi2, ZFIN:ZDB-MRPHLNO-070906-4 PMID:19717522; IGI with ifnphi3, ZFIN:ZDB-MRPHLNO-070906-4 PMID:19717522
